GO Biological Process Annotations
Organism: Homo sapiens
Source: Harmonizome
curated annotations of genes with biological processes

positive regulation of viral entry into host cell: TMPRSS2, TRIM11, TRIM21, TRIM38
  Any process that activates or increases the frequency, rate or extent of the introduction of viral entry into the host cell. (Gene Ontology, GO_0046598)
positive regulation of mammary gland epithelial cell proliferation: CCND1, IQGAP3, MED1, RREB1, ZNF703
  Any process that activates or increases the rate or extent of mammary gland epithelial cell proliferation. (Gene Ontology, GO_0033601)
protein processing involved in protein targeting to mitochondrion: IMMP1L, IMMP2L, MIPEP
  The cleavage of peptide bonds in proteins, usually near the N terminus, contributing to the process of import into the mitochondrion. Several different peptidases mediate cleavage of proteins destined for different mitochondrial compartments. (Gene Ontology, GO_0006627)
negative regulation of apoptotic process involved in morphogenesis: BMP7, FOXC1, FOXC2, HNF1B, PAX2, PAX8
  Any process that stops, prevents or reduces the frequency, rate or extent of apoptotic process involved in morphogenesis. (Gene Ontology, GO_1902338)
nucleotide-excision repair involved in interstrand cross-link repair: ERCC4
  Any nucleotide-excision repair that is involved in interstrand cross-link repair. (Gene Ontology, GO_1901255)
negative regulation of bone trabecula formation: CHAD, GREM1
  Any process that stops, prevents or reduces the frequency, rate or extent of bone trabecula formation. (Gene Ontology, GO_1900155)
negative regulation of renin secretion into blood stream: F2R
  Any process that stops, prevents or reduces the frequency, rate or extent of renin secretion into blood stream. (Gene Ontology, GO_1900134)
negative regulation of odontogenesis of dentin-containing tooth: TNFRSF11B
  Any process that stops, prevents, or reduces the frequency, rate or extent of the formation and development of teeth, the hard, bony appendages which are borne on the jaws, or on other bones in the walls of the mouth or pharynx. (Gene Ontology, GO_0042489)
transforming growth factor beta activation: LTBP3
  The release of transforming growth factor beta (TGF-beta) from its latent state. TGF-beta is secreted as part of a large latent complex (LLC) that is targeted to the extracellular matrix. Release of TGFbeta from its latent state is required for TGFbeta to bind to its receptors, and can occur by a variety of mechanisms. (Gene Ontology, GO_0036363)
intrinsic apoptotic signaling pathway in response to hydrogen peroxide: PDCD10, STK25
  A series of molecular signals in which an intracellular signal is conveyed to trigger the apoptotic death of a cell. The pathway is induced in response to hydrogen peroxide (H2O2). (Gene Ontology, GO_0036481)
regulation of cd8-positive, alpha-beta t cell activation: HLA-E, IRF1, LILRB1, NCKAP1L, XCL1
  Any process that modulates the frequency, rate or extent of CD8-positive, alpha-beta T cell activation. (Gene Ontology, GO_2001185)
l-lysine catabolic process to acetyl-coa via saccharopine: AADAT, AASS, DLST
  The chemical reactions and pathways resulting in the breakdown of L-lysine into other compounds, including acetyl-CoA, via the intermediate saccharopine. (Gene Ontology, GO_0033512)
regulation of myd88-independent toll-like receptor signaling pathway: IRF7
  Any process that modulates the frequency, rate, or extent of MyD88-independent toll-like receptor signaling pathway. (Gene Ontology, GO_0034127)
dna demethylation of male pronucleus: TET3
  The active DNA demethylation of the paternal genome that takes place before the first cell division. (Gene Ontology, GO_0044727)
positive regulation of engulfment of apoptotic cell: ABCA7
  Any process that activates or increases the frequency, rate or extent of engulfment of apoptotic cell. (Gene Ontology, GO_1901076)
sequestering of bmp from receptor via bmp binding: GREM2
  Binding to a bone morphogenetic protein (BMP) in the extracellular region, and inhibiting BMP signaling by preventing BMP from binding to its cell surface receptor. (Gene Ontology, GO_0038098)
bundle of his cell to purkinje myocyte communication by electrical coupling: GJA5
  The process that mediates signaling interactions between a bundle of His cardiac muscle cell and a Purkinje myocyte by transfer of current between their adjacent cytoplasms via intercellular protein channels. (Gene Ontology, GO_0086054)
negative regulation of type b pancreatic cell development: GSK3A, GSK3B
  Any process that stops, prevents, or reduces the frequency, rate or extent of pancreatic B cell development. (Gene Ontology, GO_2000077)
negative regulation of mast cell activation involved in immune response: CD300A, FER, FOXF1, HMOX1, RABGEF1
  Any process that stops, prevents, or reduces the frequency, rate, or extent of mast cell activation as part of an immune response. (Gene Ontology, GO_0033007)
negative regulation of steroid hormone secretion: CRY1, PTPN11
  Any process that stops, prevents or reduces the frequency, rate or extent of steroid hormone secretion. (Gene Ontology, GO_2000832)
transcriptional activation by promoter-enhancer looping: GATA1, RUVBL2, ZFPM1
  The formation and maintenance of DNA loops that juxtapose the promoter and enhancer regions of RNA polymerase II-transcribed genes and activate transcription from an RNA polymerase II promoter. (Gene Ontology, GO_0071733)
positive regulation of dendritic cell dendrite assembly: CCL19
  Any process that activates or increases the frequency, rate or extent of dendritic cell dendrite assembly. (Gene Ontology, GO_2000549)
tumor necrosis factor superfamily cytokine production: AZI2, TLR9
  The appearance of any member of the TNF superfamily due to biosynthesis or secretion following a cellular stimulus, resulting in an increase in its intracellular or extracellular levels. (Gene Ontology, GO_0071706)
positive regulation of phosphatidylinositol biosynthetic process: HTR2A, HTR2B, HTR2C, ZP3
  Any process that increases the frequency, rate or extent of the chemical reactions and pathways resulting in the formation of phosphatidylinositol. (Gene Ontology, GO_0010513)
protein localization to myelin sheath abaxonal region: PALS1
  Any process in which a protein is transported to, and/or maintained in, the abaxonal region of the myelin sheath. The abaxonal region is the region of the myelin sheath furthest from the axon. (Gene Ontology, GO_0035750)
regulation of branching involved in salivary gland morphogenesis by epithelial-mesenchymal signaling: PDGFA
  Any process that modulates the rate, frequency, or extent of salivary gland branching as a result of the transfer of information from the epithelial cells to the mesenchymal cells of the salivary gland. (Gene Ontology, GO_0060683)
negative regulation of secretion of lysosomal enzymes: NR1H3
  Any process that decreases the rate, frequency or extent of secretion of lysosomal enzymes, the controlled release of lysosomal enzymes by a cell. (Gene Ontology, GO_0090341)
positive regulation of acute inflammatory response to antigenic stimulus: C3, CCR7, CNR1, FCER1A, FCER1G, ZP3
  Any process that activates or increases the frequency, rate, or extent of an acute inflammatory response to an antigenic stimulus. (Gene Ontology, GO_0002866)
positive regulation of bone mineralization involved in bone maturation: ASXL2, LTF
  Any process that activates or increases the frequency, rate or extent of bone mineralization involved in bone maturation. (Gene Ontology, GO_1900159)
cell fate determination involved in pattern specification: NKX2-2
  A process involved in commitment of a cell to a fate in a developmental field. Once determination has taken place, a cell becomes committed to differentiate down a particular pathway regardless of its environment. (Gene Ontology, GO_0060582)
